Compound: PD134683
Species: Homo sapiens
Database: Probes & Drugs

Targets (6):
- CHRNA1 (cholinergic receptor nicotinic alpha 1 subunit): biochemical pActivity 4.7
- HTR3A (5-hydroxytryptamine receptor 3A): biochemical pActivity 4.6
- KCNH2 (potassium voltage-gated channel subfamily H member 2): biochemical pActivity 4.4
- PDE3A (phosphodiesterase 3A): biochemical pActivity 4.3
- SLCO1B1 (solute carrier organic anion transporter family member 1B1): biochemical pActivity 4.4
- TNKS (tankyrase): biochemical pActivity 7.5; cellular pActivity 8.05
